# squalene synthase [NAD(P)H] activity

Organism: Candida albicans SC5314
Source: Gene Ontology annotations
Aspect: molecular function
Evidence codes: IBA biological aspect of ancestor

Catalysis of the reaction: 2 (2E,6E)-farnesyl diphosphate + H+ + NAD(P)H = 2 diphosphate + NAD(P)+ + squalene.

Genes annotated directly (1):
- ERG9 (bifunctional farnesyl-diphosphate farnesyltransferase/squalene synthase): enables, IBA

Identifier: GO:0051996
Synonyms: presqualene synthase activity; presqualene-diphosphate synthase activity; squalene synthase activity
Parent terms: is a prenyltransferase activity
